microRNA set: Parva
Species: Mus musculus
Database: miEAA, NPInter mature

microRNAs (2):
mmu-miR-362-5p, mmu-miR-6240
